Organism: Homo sapiens
Source: miEAA, NPInter mature

microRNAs (1):
hsa-miR-324-3p

microRNA set: ARID5A
